Transcription factor: ZNF224 (zinc finger protein 224)
Species: Homo sapiens
Database: ChEA3, GTEx co-expression library
Content: the 300 genes whose expression follows the factor's most closely across GTEx samples

Co-expressed genes (300):
ZNF699, ZNF155, ZNF225, ZNF45, ZNF852, ZNF417, NPAT, ZNF845, ALG10B, ZNF284, ZNF701, SMCR8, ZNF234, PAXIP1-AS2, ZNF791, ZNF26, XRN1, SRSF10, TRIM56, TRPM7, ING3, WASHC4, ZNF773, FAM156B, ZNF669,
ALG11, ZNF12, TENT2, MRE11, PHC3, TAF2, ZNF611, ZNF81, ZNF625, ZNF850, ANKRD49, ZNF136, ZNF221, ZNF557, PMS2P3, MED23, CEPT1, ZC3H7A, SLC35E2A, EXO5, UBXN7, RIC1, ANKRA2, USP48, SCAF11,
ZNF619, MITD1, GLUD1P3, TAF1, SEC14L1P1, CTDSPL2, RAB3GAP2, THOC2, ALG10, ZNF283, NCOA3, SLFN12, ZNF550, ZNF816, ETAA1, KIN, ZCCHC7, RECQL, SLX4IP, SP100, MCM3AP-AS1, ZNF813, BOD1L1, ZNF322, MTX3,
LSM8, ZNF292, BTN2A3P, LINC00630, DBR1, ZNF670-ZNF695, ZNF765, TYW5, FAM91A1, ZNF597, ZNF264, ZNF317, ZNF66, ZNF665, SERPINE3, PUS10, WASHC2C, ZNF397, MIS18BP1, ZNF180, ZBTB24, ZNF383, ZNF805, TIRAP, GTF2H2C,
DENND4A, CXorf38, WDFY1, UBE4A, ZNF530, LNPEP, ZNF235, BRWD3, ITGA4, UHRF2, ZNF84, HPS3, ERI3, HAUS3, ZNF468, DUSP12, ATAD5, RAD18, ZC3HAV1L, ZKSCAN8, ZNF808, WRN, RPL32P3, EBLN2, CHAMP1,
PROX2, DCLRE1C, MOB1A, SLC30A6, ZNF182, EDRF1-AS1, HDAC11, FSAF1, ZNF718, NONO, ZNF490, KHNYN, ZNF740, RBAK, CYB5R5, MYSM1, NSMAF, TGS1, DEK, STAG2, ZNF780A, ZNF484, SOCS4, CWC22, SIKE1,
NUP160, SHPRH, PGBD4, ZNF674, POMK, MGAT2, OCLM, UTP23, SLC7A6OS, HCG25, MED1, ZUP1, DPP9-AS1, AP4B1-AS1, BORA, BIRC6, PTPA, ASB7, POM121, VHL, USP45, XPC, ANAPC1, DYNLL1, CASP8AP2,
ZNF654, EXOSC2, ZNF28, KLHL36, ZNF799, ZSCAN12, STAG1, TMPPE, ARHGAP17, QTRT2, PRP4K, FHIP2A, HLA-F-AS1, DRAM2, FBXW2, MASTL, AASDH, TRIM22, METTL18, ZKSCAN3, DDX46, ZNF93, KRABD5, NKAPP1, EVI5L,
TRIM34, SUZ12, UBR5, FNBP4, WDR36, KTI12, MR1, GORAB, NEMP2, NEMP1, ZNF337, VPS13B, XRN2, ZNF347, ZMYM6, EIF2S3, PRPF40A, PSMD5, NIN, MANBA, HSPBP1, FASTKD3, ZNF14, M6PR, ZNF90,
ELOB, WDR11, ZSCAN20, TGFBRAP1, JMJD1C, CCNJ, SCARNA12, POLH, NUP153, ZNF223, ZBTB6, ZGRF1, TRNAU1AP, LENG8-AS1, FANCB, NIPBL, PHIP, ZBTB1, HMGN4, NFAT5, DIS3, MBD4, PRIMPOL, ZCCHC8, ZNF354C,
ARID4A, WDR75, NUP43, FAS, STAT1, ENTPD1-AS1, BTN2A2, PRPF38B, SETDB1, PPIP5K2, SART3, ZNF529-AS1, FBXO5, DDX6, SPTY2D1, GNL3L, GABPB1, ZCCHC9, CST3, ANKRD36B, ZFYVE26, ZNF175, MTERF1, SCYL3, EPG5,
DHX38, CCDC32, FBXL12, ELF1, PIK3CA, PPWD1, ZNF878, ZCCHC4, TNFRSF10B, NFKB1, ZNF134, POT1, TAF1A, NOL8, ZNF724, KLHL9, SERP2, TRIM38, GON4L, MED17, IREB2, VPS26C, CHD9, TMX1, SLC10A7
